Gene list: PMC7772531-mmc1.xlsx-DOWN U138 CPT-Axon Guidance
Species: Homo sapiens
Database: Enrichr library Rummagene signatures
Study: PMC7772531
Set type: gene sets mined from supplementary tables of open-access papers
Resource: https://rummagene.com/

Labelled down (18):
- EPHA3 (EPH receptor A3)
- PDK1 (pyruvate dehydrogenase kinase 1)
- NRP1 (neuropilin 1)
- FYN (FYN proto-oncogene, Src family tyrosine kinase)
- PPP3CA (protein phosphatase 3 catalytic subunit alpha)
- SEMA3A (semaphorin 3A)
- PLXNA4 (plexin A4)
- SLIT2 (slit guidance ligand 2)
- CAMK2D (calcium/calmodulin dependent protein kinase II delta)
- UNC5B (unc-5 netrin receptor B)
- NTNG1 (netrin G1)
- PRKCA (protein kinase C alpha)
- PARD3 (par-3 family cell polarity regulator)
- ROBO1 (roundabout guidance receptor 1)
- SEMA6D (semaphorin 6D)
- SEMA5A (semaphorin 5A)
- PTK2 (protein tyrosine kinase 2)
- EPHA7 (EPH receptor A7)
